GOBP_POSITIVE_REGULATION_OF_MEMBRANE_DEPOLARIZATION
Mus musculus, MSigDB 2026.2.Mm, GO biological process

positive regulation of membrane depolarization

Exact source: GO:1904181

Members (18):
Kdr, Myoc, Rack1, Tspo, Adcy10, Trpm4, Parp1, P2rx7, Oga, Dcn, Alox12, Cacna1d, Cacna1c, Creb1, Ank3, Rangrf, Mllt11, Trpv1
